Organism: Danio rerio
Source: FishEnrichr library Anatomy GeneRIF
Set type: genes linked to the term through PubMed papers that mention both

Genes (49):
- sulf1 (sulfatase 1)
- irx4a (iroquois homeobox 4a)
- bptf (bromodomain PHD finger transcription factor)
- egr2b (early growth response 2b)
- tcf7l1a (transcription factor 7 like 1a)
- tcf7l1b (transcription factor 7 like 1b)
- smad3b (SMAD family member 3b)
- mmp15a (matrix metallopeptidase 15a)
- meis1b (Meis homeobox 1 b)
- irx1b (iroquois homeobox 1b)
- pou5f3 (POU domain, class 5, transcription factor 3)
- zic4 (zic family member 4)
- lgr6 (leucine rich repeat containing G protein-coupled receptor 6)
- dmd (dystrophin)
- zic1 (zic family member 1 (odd-paired homolog, Drosophila))
- vsx1 (visual system homeobox 1 homolog, chx10-like)
- wnt8a (wingless-type MMTV integration site family, member 8a)
- 192346
- her8a (hairy-related 8a)
- shha (sonic hedgehog signaling molecule a)
- urp2 (urotensin II-related peptide)
- gli1 (GLI family zinc finger 1)
- dld (deltaD)
- kif11 (kinesin family member 11)
- dla (deltaA)
- htt (huntingtin)
- smad2 (SMAD family member 2)
- lhx9 (LIM homeobox 9)
- ihhb (Indian hedgehog signaling molecule b)
- dtnba (dystrobrevin, beta a)
- cdx4 (caudal type homeobox 4)
- znfl1 (zinc finger-like gene 1)
- lhx2b (LIM homeobox 2b)
- smad3a (SMAD family member 3a)
- mmp15b (matrix metallopeptidase 15b)
- mib1 (MIB E3 ubiquitin protein ligase 1)
- epb41l5 (erythrocyte membrane protein band 4.1 like 5)
- hes3 (hes family bHLH transcription factor 3)
- irx7 (iroquois homeobox 7)
- urp1 (urotensin-related peptide 1)
- wnt9a (wingless-type MMTV integration site family, member 9A)
- tgfb2 (transforming growth factor, beta 2)
- hoxb1b (homeobox B1b)
- lgr4 (leucine rich repeat containing G protein-coupled receptor 4)
- gli2a (GLI family zinc finger 2a)
- gbx1 (gastrulation brain homeobox 1)
- gsk3ba (glycogen synthase kinase 3 beta, genome duplicate a)
- pax3a (paired box 3a)
- cdx1a (caudal type homeobox 1a)

Gene list: posterior neural plate
